microRNA set: GAACCAC
Species: Mus musculus
Database: miEAA, miRBase Seed family mature

microRNAs (1):
- mmu-miR-7046-3p
